Organism: Mus musculus
Source: miEAA, miRWalk GO mature

microRNAs (1):
mmu-miR-340-5p

microRNA set: GO0061303 cornea development in camera type eye
